# WP_SMC1_SMC3_ROLE_IN_DNA_DAMAGE_CORNELIA_DE_LANGE_SYNDROME

Organism: Homo sapiens
Source: MSigDB 2026.2.Hs, WikiPathways

SMC1 SMC3 role in DNA damage Cornelia de Lange Syndrome

Members (11):
- ATM (ATM serine/threonine kinase)
- BRCA1 (BRCA1 DNA repair associated)
- MDC1 (mediator of DNA damage checkpoint 1)
- MRE11 (MRE11 double strand break repair nuclease)
- NBN (nibrin)
- PAXIP1 (PAX interacting protein 1)
- RAD18 (RAD18 E3 ubiquitin protein ligase)
- RAD21 (RAD21 cohesin complex component)
- RAD50 (RAD50 double strand break repair protein)
- SMC1A (structural maintenance of chromosomes 1A)
- SMC3 (structural maintenance of chromosomes 3)

Exact source: WP5118
